Gene list: Bilirubin
Species: Homo sapiens
Database: Harmonizome dataset dbGAP Gene-Trait Associations
Description: A member of the class of biladienes that is a linear tetrapyrrole, product of heme degradation. It is produced in the reticuloendothelial system by the reduction of biliverdin and transported to the liver as a complex with serum albumin. (Chemical Entities of Biological Interest Ontology, CHEBI_16990)
Set type: trait
Association: gene-trait associations curated from genetic association studies
Measurement: genetic association by data aggregation from genome-wide association and other genetic association studies

Genes (25):
- UGT1A10 (UDP glucuronosyltransferase family 1 member A10)
- UGT1A3 (UDP glucuronosyltransferase family 1 member A3)
- UGT1A1 (UDP glucuronosyltransferase family 1 member A1)
- UGT1A7 (UDP glucuronosyltransferase family 1 member A7)
- UGT1A6 (UDP glucuronosyltransferase family 1 member A6)
- UGT1A5 (UDP glucuronosyltransferase family 1 member A5)
- UGT1A4 (UDP glucuronosyltransferase family 1 member A4)
- UGT1A9 (UDP glucuronosyltransferase family 1 member A9)
- UGT1A8 (UDP glucuronosyltransferase family 1 member A8)
- MROH2A (maestro heat like repeat family member 2A)
- SLCO1B1 (solute carrier organic anion transporter family member 1B1)
- CAMK4 (calcium/calmodulin dependent protein kinase IV)
- CDH8 (cadherin 8)
- TKTL1 (transketolase like 1)
- USP40 (ubiquitin specific peptidase 40)
- SLC67A1 (solute carrier family 67 member 1)
- TDRP (testis development related protein)
- FMNL2 (formin like 2)
- BTBD16 (BTB domain containing 16)
- ERCC4 (ERCC excision repair 4, endonuclease catalytic subunit)
- KLHL1 (kelch like family member 1)
- FREM2 (FRAS1 related extracellular matrix 2)
- ARHGEF7 (Rho guanine nucleotide exchange factor 7)
- RUNX1 (RUNX family transcription factor 1)
- TRIM44 (TRIM family member 44)
